abolished protein localization to chromatin at MCB promoters during cellular response to hydroxyurea
Schizosaccharomyces pombe, PomBase single-locus phenotype annotations

A cell phenotype observed in the vegetative growth phase of the life cycle in which the localization of a protein to chromatin at promoters that contain MCB sites is abolished  during a cellular response to hydroxyurea.

Identifier: FYPO:0007216
Synonyms: abolished protein localisation to chromatin at MCB promoters during cellular response to hydroxyurea during vegetative growth; abolished protein localization to chromatin at MCB promoters during cellular response to HU; abolished protein localization to chromatin at MCB-containing promoters during cellular response to hydroxyurea; protein localization to chromatin at MCB promoters during vegetative growth abolished during cellular response to hydroxyurea
Parent terms: is a abolished protein localization to chromatin at MCB promoters

Genes whose perturbation gives this phenotype (2):
- tra1 (SAGA complex, phosphatidylinositol pseudokinase subunit Tra1): tra1delta (deletion, Chromatin immunoprecipitation experiment) PMID:31260531
- rep2 (transcriptional activator MBF subunit Rep2): rep2delta (deletion, Chromatin immunoprecipitation experiment) PMID:31260531
